Organism: Homo sapiens
Source: miEAA, miRPathDB GO Cellular component mature

microRNAs (17):
hsa-miR-1-3p, hsa-miR-145-5p, hsa-miR-155-5p, hsa-miR-1914-3p, hsa-miR-221-3p, hsa-miR-222-3p, hsa-miR-31-5p, hsa-miR-324-3p, hsa-miR-331-3p, hsa-miR-380-5p, hsa-miR-483-3p, hsa-miR-484, hsa-miR-5194, hsa-miR-563, hsa-miR-615-3p, hsa-miR-6738-5p, hsa-miR-6753-5p

microRNA set: cell cortex
